# autoinflammation with arthritis and vasculitis

Organism: Homo sapiens
Source: GenCC gene-disease validity submissions

Genes (1):
- TBK1 (TANK binding kinase 1): limited (autosomal recessive, Ambry Genetics)

Identifier: MONDO:0971173
